miRNA metabolic process
Homo sapiens, miEAA, miRPathDB GO Biological process mature

microRNAs (24):
hsa-miR-139-5p, hsa-miR-130a-3p, hsa-let-7b-5p, hsa-miR-96-5p, hsa-let-7a-5p, hsa-miR-3616-3p, hsa-miR-6887-5p, hsa-miR-125b-5p, hsa-miR-31-3p, hsa-miR-30d-5p, hsa-miR-7109-5p, hsa-miR-184, hsa-miR-6885-5p, hsa-miR-130b-3p, hsa-miR-652-3p, hsa-miR-328-5p, hsa-miR-203a-3p, hsa-miR-628-3p, hsa-miR-152-3p, hsa-miR-6795-5p, hsa-miR-186-5p, hsa-miR-148a-3p, hsa-miR-410-3p, hsa-miR-107
